GlyGen Glycosylated Proteins
Organism: Homo sapiens
Source: Harmonizome
Proteins glycosylated by saccharide ligands from glycosylation site citations

G52622SW: CD4
G22355FZ: ACE2, AMBP, CSN3, PIGR, PSAP, UMOD
G35231LE: APMAP
G98568VG: EPO
G92073XL: EGFR, IGHM
G19275UG: CEL
G86555OF: CELA3B
G51140AE: MUC2
G78811TO: CLU, SCARB2, STRCP1
G24005JZ: KLK3
G70898AL: ORM2
G46923KZ: PTGDS
G44513XM: HP, VTN
G26267FS: HP, HPX, KNG1
G03494YC: MUC2
G97263AV: MUC1
G93975QL: ARSA
G57504TA: EGFR
G92089QC: PLG
G20577LS: ATRN, GNS, SLC12A2
G90983OS: PLG
G57789QC: EPO, HGF, NAGA, THPO
G70945OS: VWF
G95368PR: IGHE, IGHM
G65896IX: KLK3
G17540HT: UMOD
G12920QL: VWF
G01457KB: ACE2
G49356OF: UMOD
G03005MJ: NAGA
